# ZBTB25 (zinc finger and BTB domain containing 25) (part 2 of 3)

Organism: Homo sapiens
Source: GTRD 20.06
Method: at least one ChIP-seq meta-cluster of the factor in the promoter, -1000 to +100 bp from the transcription start site

Bound genes, continued:
ENSG00000259984, ENSG00000260018, ENSG00000260057, ENSG00000260081, ENSG00000260101, ENSG00000260170, ENSG00000260213, ENSG00000260233, ENSG00000260285, ENSG00000260342, ENSG00000260352, ENSG00000260411, ENSG00000260420, ENSG00000260430, ENSG00000260498, ENSG00000260608, ENSG00000260657, ENSG00000260678, ENSG00000260729, ENSG00000260742, ENSG00000260778, ENSG00000260874, ENSG00000260927, ENSG00000261002, ENSG00000261054,
ENSG00000261067, ENSG00000261071, ENSG00000261094, ENSG00000261202, ENSG00000261348, ENSG00000261420, ENSG00000261423, ENSG00000261427, ENSG00000261431, ENSG00000261459, ENSG00000261485, ENSG00000261514, ENSG00000261717, ENSG00000261832, ENSG00000261886, ENSG00000262099, ENSG00000262294, ENSG00000262481, ENSG00000262633, ENSG00000262660, ENSG00000262728, ENSG00000262772, ENSG00000262879, ENSG00000263293, ENSG00000263620,
ENSG00000263809, ENSG00000263934, ENSG00000264093, ENSG00000264488, ENSG00000264538, ENSG00000264545, ENSG00000264668, ENSG00000264772, ENSG00000265028, ENSG00000265758, ENSG00000265888, ENSG00000266575, ENSG00000266929, ENSG00000267001, ENSG00000267002, ENSG00000267036, ENSG00000267110, ENSG00000267140, ENSG00000267174, ENSG00000267278, ENSG00000267280, ENSG00000267282, ENSG00000267314, ENSG00000267740, ENSG00000267750,
ENSG00000267751, ENSG00000267986, ENSG00000268173, ENSG00000268230, ENSG00000268643, ENSG00000268750, ENSG00000268858, ENSG00000269038, ENSG00000269054, ENSG00000269139, ENSG00000269145, ENSG00000269533, ENSG00000269637, ENSG00000269859, ENSG00000269921, ENSG00000269954, ENSG00000270177, ENSG00000270299, ENSG00000270316, ENSG00000270344, ENSG00000270562, ENSG00000270673, ENSG00000270876, ENSG00000271040, ENSG00000271380,
ENSG00000271443, ENSG00000271495, ENSG00000271853, ENSG00000271855, ENSG00000271888, ENSG00000272081, ENSG00000272086, ENSG00000272162, ENSG00000272172, ENSG00000272192, ENSG00000272259, ENSG00000272273, ENSG00000272277, ENSG00000272438, ENSG00000272459, ENSG00000272524, ENSG00000272556, ENSG00000272562, ENSG00000272617, ENSG00000272645, ENSG00000272647, ENSG00000272657, ENSG00000272662, ENSG00000272663, ENSG00000272677,
ENSG00000272721, ENSG00000272752, ENSG00000272772, ENSG00000272822, ENSG00000272853, ENSG00000272869, ENSG00000272888, ENSG00000272894, ENSG00000272916, ENSG00000272931, ENSG00000272969, ENSG00000272980, ENSG00000272994, ENSG00000273004, ENSG00000273015, ENSG00000273154, ENSG00000273155, ENSG00000273189, ENSG00000273217, ENSG00000273270, ENSG00000273345, ENSG00000273432, ENSG00000273571, ENSG00000273596, ENSG00000273674,
ENSG00000273734, ENSG00000274086, ENSG00000274259, ENSG00000274322, ENSG00000274430, ENSG00000274605, ENSG00000274874, ENSG00000274922, ENSG00000275198, ENSG00000275294, ENSG00000275395, ENSG00000275468, ENSG00000275646, ENSG00000275674, ENSG00000275944, ENSG00000276116, ENSG00000276302, ENSG00000276386, ENSG00000276784, ENSG00000276805, ENSG00000277072, ENSG00000277142, ENSG00000277524, ENSG00000277602, ENSG00000277782,
ENSG00000278013, ENSG00000278050, ENSG00000278077, ENSG00000278144, ENSG00000278400, ENSG00000278952, ENSG00000279140, ENSG00000279259, ENSG00000279306, ENSG00000279407, ENSG00000279488, ENSG00000279491, ENSG00000279584, ENSG00000279613, ENSG00000279663, ENSG00000279692, ENSG00000279799, ENSG00000279806, ENSG00000279840, ENSG00000279877, ENSG00000279879, ENSG00000279886, ENSG00000279901, ENSG00000280040, ENSG00000280129,
ENSG00000280151, ENSG00000280161, ENSG00000280233, ENSG00000280247, ENSG00000280277, ENSG00000280302, ENSG00000280303, ENSG00000280362, ENSG00000280367, ENSG00000280530, ENSG00000280607, ENSG00000280671, ENSG00000280734, ENSG00000280916, ENSG00000281126, ENSG00000281162, ENSG00000281311, ENSG00000281348, ENSG00000281501, ENSG00000282206, ENSG00000282682, ENSG00000282827, ENSG00000282836, ENSG00000283224, ENSG00000283233,
ENSG00000283245, ENSG00000283263, ENSG00000283299, ENSG00000283321, ENSG00000283352, ENSG00000283411, ENSG00000283515, ENSG00000283528, ENSG00000283549, ENSG00000283563, ENSG00000283590, ENSG00000283619, ENSG00000283635, ENTPD1-AS1, ENTPD3-AS1, ENTPD6, ENTPD8, ENTREP3, EOGT, EOLA1, EOLA1-DT, EOLA2, EOLA2-DT, EP300, EP400,
EP400P1, EPAS1, EPB41, EPB41L4B, EPC2, EPCIP-AS1, EPG5, EPHA2, EPHB3, EPHB4, EPHX1, EPM2A, EPM2A-DT, EPN1, EPOR, EPRS1, EPS15, EPS8, EPS8L2, EPS8L3, ERBB2, ERBIN, ERC1, ERCC1, ERCC4,
ERCC5, ERCC6L2, ERCC6L2-AS1, ERF, ERG28, ERI1, ERI2, ERICH1, ERLEC1, ERLIN1, ERLIN2, ERMARD, ERN1, ERO1A, ERVK3-1, ESAM, ESCO1, ESF1, ESPL1, ESPN, ESRP2, ESRRA, ESYT1, ESYT3, ETF1,
ETFA, ETHE1, ETNK1, ETNK1-DT, ETV3, ETV4, ETV5, EVI5, EVL, EXD1, EXD2, EXD3, EXO1, EXO5, EXOC1, EXOC2, EXOC3L1, EXOC3L4, EXOC5, EXOG, EXOSC1, EXOSC3, EXOSC4, EXOSC5, EXOSC6,
EXOSC8, EXOSC9, EXT1, EXTL3, EZH1, EZR, F2, F3, F5, FAABTP, FAAH, FAAP100, FAAP20, FAAP24, FABP1, FABP5P3, FADS1, FAF1, FAF2, FAHD1, FAHD2A, FAIM, FAM107B, FAM110A, FAM114A2,
FAM117A, FAM117B, FAM120B, FAM131A, FAM133B, FAM135B, FAM13A, FAM13B, FAM149B1, FAM157A, FAM171A2, FAM185A, FAM186A, FAM187A, FAM193A, FAM193B, FAM199X, FAM20B, FAM219B, FAM21EP, FAM220A, FAM221B, FAM222A, FAM222A-AS1, FAM227A,
FAM227B, FAM228B, FAM229B, FAM237A, FAM32A, FAM3A, FAM43A, FAM47E, FAM47E-STBD1, FAM53B, FAM76B, FAM86B1, FAM86JP, FAM8A1, FAM91A1, FANCA, FANCB, FANCD2, FANCG, FANCL, FANCM, FANK1, FARSA, FASN, FASTK,
FASTKD2, FAT3, FBF1, FBH1, FBLL1, FBN3, FBXL13, FBXL14, FBXL19, FBXL20, FBXL4, FBXL6, FBXL9P, FBXO11, FBXO21, FBXO22, FBXO24, FBXO25, FBXO30, FBXO31, FBXO32, FBXO34, FBXO34-AS1, FBXO36, FBXO38,
FBXO4, FBXO45, FBXO6, FBXW11, FBXW2, FBXW5, FBXW7, FBXW8, FCF1, FCGRT, FCHO2, FCHSD2, FCSK, FDX2, FDXACB1, FEM1B, FEM1C, FGA, FGD4, FGD5-AS1, FGF21, FGFR1, FGFR2, FGFR3, FGGY,
FHAD1, FIBP, FILIP1L, FIRRM, FIZ1, FKBP15, FKBP1A, FKBP1B, FKBP2, FKBP3, FKBP4, FKRP, FKTN, FKTN-AS1, FLJ30679, FLJ38576, FLNA, FLNB, FLOT1, FLRT3, FLT3LG, FMC1, FMC1-LUC7L2, FMNL1, FMNL3,
FMO5, FMR1, FMR1-AS1, FN1, FNDC3B, FNDC5, FNIP1, FNIP2, FNTA, FO704657.1, FOCAD-AS1, FOS, FOSL1, FOSL2, FOSL2-AS1, FOXA1, FOXA2, FOXA3, FOXC1, FOXJ1, FOXJ3, FOXK1, FOXK2, FOXM1, FOXN2,
FOXN3, FOXN3-AS1, FOXP1, FOXQ1, FOXRED1, FOXRED2, FPGS, FRA10AC1, FRG1, FRG1-DT, FRG1BP, FRG1CP, FRG1HP, FRMD3, FRMD6, FRMD6-AS1, FRS2, FRS3, FSD1L, FST, FSTL3, FTCDNL1, FTH1, FTL, FUBP3,
FUS, FUT1, FUT5, FUT8, FXN, FXYD2, FYN, FYRD1, FZD1, FZD4, FZD4-DT, FZD5, FZD9, FZR1, G3BP2, G6PC3, G6PD, GAA, GABARAP, GABARAPL1, GABBR1, GABPA, GABPB1, GABRE, GAD1,
GADD45A, GADD45B, GADD45GIP1, GALE, GALK2, GALM, GALNT4, GALT, GAMT, GAN, GANC, GAPVD1, GARS1, GART, GATA4, GATAD1, GATAD2A, GATAD2B, GATB, GATC, GBA1, GBA2, GBX2, GBX2-AS1, GCAT,
GCC2, GCC2-AS1, GCGR, GCHFR, GCLC, GCLM, GCN1, GCSH, GDAP1, GDE1, GDF15, GDI2, GDPD2, GEMIN5, GEMIN6, GEMIN7, GEMIN8, GET1, GET4, GFER, GFI1B, GFM1, GFM2, GFOD3P, GGA1,
GGA2, GGA3, GGACT, GGH, GGNBP2, GGPS1, GGT1, GH1, GHITM, GHRL, GID4, GID8, GIN1, GINS3, GIPC1, GIT1, GK5, GKAP1, GLB1, GLB1L, GLCCI1, GLI1, GLI4, GLIPR1L1, GLIS2,
GLIS2-AS1, GLMP, GLOD4, GLRA1, GLRA2, GLRX2, GLRX3, GLRX5, GLS, GLT8D1, GLT8D2, GLUD1, GLUD1P2, GLUD1P3, GLYATL1-AS1, GLYR1, GMEB1, GMFB, GMNC, GMPS, GNA11, GNAI2, GNAL, GNAQ, GNAS,
GNAT1, GNAZ, GNB2, GNL3, GNPTAB, GNPTG, GNRHR2, GNS, GOLGA1, GOLGA2, GOLGA3, GOLGA4, GOLGA5, GOLGA7B, GOLGA7B-DT, GOLGA8A, GOLPH3, GON4L, GON7, GORASP2, GOSR1, GOSR2, GPAA1, GPALPP1, GPAT4,
GPATCH4, GPATCH8, GPBP1, GPBP1L1, GPC1, GPC1-AS1, GPC2, GPC3, GPC6, GPCPD1, GPER1, GPHN, GPHRA, GPHRB, GPI, GPKOW, GPN1, GPN3, GPR137, GPR156, GPR158, GPR160, GPR162, GPR19, GPR35,
GPR37L1, GPR6, GPRC5B, GPRC5C, GPRIN1, GPS1, GPS2, GPT, GPT2, GPX1, GPX2, GPX4, GRAMD1C, GRAMD4, GREB1, GRHL1, GRIA2, GRIFIN, GRIK4, GRIN1, GRIN2A, GRIN2C, GRINA, GRK2, GRK3,
GRK4, GRM1, GRM2, GRN, GRPEL1, GSDMD, GSE1, GSEC, GSK3B-DT, GSPT1, GSR, GSTCD, GSTK1, GSTM4, GSX1, GTF2A1, GTF2A1-AS1, GTF2A2, GTF2B, GTF2E2, GTF2H2C, GTF2IP12, GTF2IP4, GTF2IRD1P1, GTF3A,
GTF3C2, GTF3C2-AS2, GTF3C3, GTF3C5, GTF3C6, GTPBP3, GTPBP4, GTPBP8, GUCD1, GUCY1A2, GUSB, GUSBP1, GUSBP2, GVQW3, GXYLT1, GYG1, GZF1, H1-10, H1-2, H1-4, H1-9P, H2AX, H2AZ2, H2AZ2-DT, H3-3A,
H3-3B, H3C9P, H3P41, H4C11, H4C12, H4C3, H4C5, H6PD, HAAO, HACD1, HADHA, HADHB, HAGH, HAGHL, HAL, HAMP, HAPSTR1, HARBI1, HASPIN, HAUS3, HAUS5, HAUS5-DT, HAUS6, HBQ1, HBZP1,
HCCS, HCCS-DT, HCFC1, HCFC2, HCG15, HCG25, HCG27, HCN3, HDAC1, HDAC10, HDAC11, HDAC11-AS1, HDAC2, HDAC4, HDAC4-AS1, HDAC5, HDAC6, HDAC7, HDDC3, HDGF, HEATR1, HEATR5A, HEATR5A-DT, HEBP2, HECTD1,
HECTD2, HECTD3, HELLS, HELQ, HEMK1, HERC2P2, HERC3, HERC4, HERPUD2, HERPUD2-AS1, HES1, HES4, HES6, HEXA, HEXA-AS1, HEXD, HEXIM2, HEY1, HGD, HGH1, HGS, HGSNAT, HHATL, HHATL-AS1, HIBCH,
HIC1, HID1, HIF1AN, HIKESHI, HINT1, HINT3, HIPK1, HIPK1-AS1, HIRA, HIRIP3, HIVEP1, HJV, HK2, HLA-A, HLF, HLTF, HMGA1, HMGB1, HMGB2, HMGCL, HMGCR, HMGCS1, HMGN1, HMGN3, HMGXB3,
HMOX2, HNF1A, HNF4A-AS1, HNMT, HNRNPA3, HNRNPAB, HNRNPC, HNRNPD, HNRNPDL, HNRNPF, HNRNPH1, HNRNPH3, HNRNPL, HNRNPLL, HNRNPR, HNRNPU, HNRNPUL1, HNRNPUL2, HNRNPUL2-BSCL2, HOMER1, HOMER2, HOMEZ, HOOK2, HOXA13, HOXA4,
HP1BP3, HPCAL1, HPN, HPR, HPS3, HPS4, HPS6, HRAS, HRCT1, HRH3, HS1BP3, HS3ST2, HS3ST3B1, HSBP1, HSBP1L1, HSD11B1L, HSD17B1-AS1, HSD17B11, HSD17B14, HSD17B2, HSD17B4, HSD3B7, HSD52, HSDL1, HSF2BP,
HSF4, HSP90AB1, HSP90B1, HSPA1B, HSPA2, HSPA2-AS1, HSPB9, HSPBAP1, HSPBP1, HSPD1, HSPE1, HSPE1-MOB4, HTD2, HTR1A, HTR5A, HTRA2, HUS1, HUWE1, HYCC2, HYOU1, HYPK, IARS1, IBA57, IBA57-DT, ICAM1,
ICE1, ID1, ID2, ID2-AS1, ID3, IDH1, IDH1-AS1, IDH3B, IDH3G, IDI1, IDUA, IER2, IER3, IER5, IER5L, IFI6, IFITM2, IFNAR1, IFNGR1, IFNLR1, IFRD2, IFT140, IFT20, IFT38, IFT46,
IFT54, IFT56, IFT70B, IFT74, IFT80, IFTAP, IGF2, IGF2BP2, IGF2BP3, IGFBP1, IGFL4, IGHMBP2, IGLV1-51, IGLV3-19, IGLV9-49, IKBKG, IKZF3, IKZF4, IL1RN, IL40, IL5, IL5RA, IL6R, IL6ST, IL6ST-DT,
ILF3, ILF3-DT, ILK, IMMT, IMPA1, IMPDH1, IMPDH2, ING1, ING2, ING5, INHBE, INIP, INO80B, INO80B-WBP1, INO80C, INO80E, INPP5F, INSIG2, INSR, INTS1, INTS10, INTS12, INTS14, INTS2, INTS4,
INTS5, INTS6, INTS6-AS1, INTS7, IPO11, IPO13, IPO4, IPO8, IPO9, IPO9-AS1, IPPK, IQANK1, IQCE, IQCK, IQCN, IQGAP1, IQGAP2, IQSEC1, IRAK4, IRF1, IRF2, IRF2-DT, IRF2BP1, IRF2BP2, IRF2BPL,
IRF9, IRGQ, ISCA2, ISG15, ISG20, ISLR2, ISM1, ISOC2, IST1, ISY1, ISY1-RAB43, ITFG1, ITFG2-AS1, ITGA2, ITGA3, ITGA7, ITGA9, ITGA9-AS1, ITGAE, ITGAL, ITGB1, ITGB1-DT, ITGB1BP1, ITGB5, ITIH1,
ITIH2, ITM2C, ITPKC, ITPR1, ITPR1-DT, ITPR3, ITPRID2, ITPRIPL2, IVNS1ABP, JADE1, JADE2, JADE3, JAK3, JARID2, JARID2-AS1, JMJD1C, JMJD4, JMJD6, JPT1, JPX, JRK, JRKL, JSRP1, JTB, JTB-DT,
JUN, JUNB, JUND, JUP, KANK1, KANSL1, KANSL1-AS1, KANSL1L, KANSL2, KANSL3, KAT14, KAT2A, KAT5, KAT6A, KAT6B, KAT7, KAT8, KATNA1, KAZALD1, KBTBD2, KBTBD4, KBTBD6, KBTBD6-DT, KCMF1, KCNB1,
KCNC1, KCNE3, KCNH1, KCNH6, KCNIP1-AS1, KCNJ11, KCNK12, KCNQ1OT1, KCNQ2, KCTD15, KCTD18, KCTD21-AS1, KCTD5, KDELR1, KDM1A, KDM2A, KDM2B, KDM3A, KDM3B, KDM4D, KDM5B, KDSR, KHDRBS3, KHK, KHNYN,
KIAA0232, KIAA0319, KIAA0513, KIAA0753, KIAA1143, KIAA1191, KIAA1328, KIAA1549, KIAA1586, KIAA1958, KICS2, KIDINS220, KIF13A, KIF13B, KIF15, KIF16B, KIF21A, KIF2A, KIF3B, KIF9, KIFC1, KIFC2, KIFC3, KIRREL3, KLC2,
KLF10, KLF11, KLF13, KLF16, KLF5, KLF6, KLHL12, KLHL17, KLHL18, KLHL2, KLHL20, KLHL21, KLHL22, KLHL5, KLLN, KLRG1, KMT2A, KMT2B, KMT2C, KMT2D, KMT5A, KMT5B, KNL1, KNOP1, KNTC1,
KPNA4, KPNA5, KPNB1, KRABD2, KRAS, KRI1, KRIT1, KRR1, KRT10, KRT10-AS1, KRT18, KRT8, KRT8P12, KRTAP3-1, KRTAP5-5, KSR1, KXD1, KYAT1, L2HGDH, L3MBTL1, LACTB2, LACTB2-AS1, LAIR1, LAMB1, LAMP1,
LAMP2, LAMTOR1, LAMTOR3, LANCL2, LAP3, LAPTM4B, LARP1, LARP4B, LARP4B-DT, LARP7, LARS2, LAS1L, LASP1, LATS1, LBHD1, LCDR, LCOR, LDAH, LDB1, LDHA, LDHD, LDLR, LDLRAP1, LEMD2, LEMD3,
LENG9, LEPR, LEPROT, LETM1, LFNG, LHFPL4, LHFPL5, LHX3, LIG1, LIG4, LIMCH1, LIMK2, LIMS1, LIN54, LIN7A, LINC-PINT, LINC00216, LINC00240, LINC00242, LINC00261, LINC00467, LINC00485, LINC00620, LINC00652, LINC00662,
LINC00680, LINC00853, LINC00863, LINC00881, LINC00933, LINC01089, LINC01101, LINC01116, LINC01126, LINC01128, LINC01145, LINC01270, LINC01271, LINC01409, LINC01511, LINC01547, LINC01549, LINC01586, LINC01623, LINC01671, LINC01703, LINC01767, LINC01770, LINC01775, LINC01829,
LINC01844, LINC01864, LINC01890, LINC01909, LINC02028, LINC02029, LINC02068, LINC02093, LINC02118, LINC02259, LINC02280, LINC02288, LINC02331, LINC02352, LINC02356, LINC02363, LINC02366, LINC02453, LINC02458, LINC02482, LINC02537, LINC02593, LINC02614, LINC02733, LINC02739,
LINC02764, LINC02800, LINC02944, LINC02965, LINC02987, LINC03011, LINC03050, LINC03064, LINC03065, LINC03143, LIPG, LIPT1, LIX1L-AS1, LLGL2, LMBR1, LMBRD1, LMF2, LMNA, LMNB2, LMNTD2, LNPEP, LOC100128362, LOC100128770, LOC100130612, LOC100288637,
LOC100420879, LOC100505942, LOC100506235, LOC100507250, LOC100996660, LOC101926907, LOC101927344, LOC101927468, LOC101927609, LOC101927702, LOC101927822, LOC101927993, LOC101929270, LOC101929488, LOC101929566, LOC101929609, LOC101929657, LOC102723305, LOC102723834, LOC102724877, LOC105369167, LOC105369728, LOC105372165, LOC105372295, LOC105372430,
LOC105372480, LOC105372705, LOC105373974, LOC105375992, LOC105377261, LOC105377329, LOC107984851, LOC122526780, LOC124900192, LOC124900275, LOC124900322, LOC124900339, LOC124900476, LOC124901355, LOC124902108, LOC124902769, LOC124902860, LOC124903031, LOC124903567, LOC124903629, LOC124904048, LOC124904072, LOC124904154, LOC124904634, LOC124904642,
LOC124904686, LOC124904695, LOC124904795, LOC124904890, LOC124904917, LOC124905134, LOC124906195, LOC124907890, LOC127814295, LOC284788, LOC729732, LOC730668, LOC780529, LOH12CR2, LONP1, LONP2, LONRF1, LONRF3, LOX, LOXL3, LPGAT1, LPGAT1-AS1, LPIN1, LPXN, LRAT,
LRCH4, LRIG3, LRIG3-DT, LRMDA, LRP10, LRP12, LRP4, LRP5, LRP6, LRPAP1, LRRC1, LRRC14, LRRC23, LRRC27, LRRC28, LRRC37A3, LRRC37A5P, LRRC40, LRRC41, LRRC46, LRRC47, LRRC58, LRRC61, LRRC71, LRRC75B,
LRRC8A, LRRC8D, LRRFIP2, LRSAM1, LRWD1, LSM11, LSM12, LSM14B, LSM2, LSM4, LSM5, LSM7, LSR, LTBP1, LTBR, LTN1, LTO1, LUC7L, LUC7L2, LUC7L3, LUZP1, LY6G5C, LYPLA2, LYRM1, LYSET,
LYSMD1, LZIC, LZTFL1, LZTR1, LZTS2, M6PR, MACF1, MACROD1, MACROH2A1, MAD2L1BP, MAD2L2, MADCAM1, MAF1, MAFA, MAFB, MAFF, MAFK, MAG, MAGI1, MAGOH, MAGOH-DT, MAGOHB, MAIP1, MAK, MAK16,
MALAT1, MALSU1, MALT1, MAMDC2, MAML3, MAMSTR, MAN1A1, MAN2C1, MANBAL, MANF, MAP1LC3B, MAP2K1, MAP2K2, MAP2K3, MAP2K7, MAP3K1, MAP3K11, MAP3K13, MAP3K14, MAP3K4, MAP3K5, MAP3K6, MAP3K8, MAP4K1, MAP4K1-AS1,
MAP4K2, MAP4K3, MAP4K3-DT, MAP4K5, MAPDA, MAPK11, MAPK14, MAPK1IP1L, MAPK6, MAPK6-DT, MAPK7, MAPK8IP1, MAPK8IP2, MAPK8IP3, MAPKAP1, MAPKAPK2, MAPKAPK3, MAPKAPK5, MAPKAPK5-AS1, MAPKBP1, MAPT, MARCHF10, MARCHF3, MARCHF4, MARCHF5,
MARCHF7, MARCHF8, MARCHF9, MARF1, MARK4, MARS1, MARVELD2, MASP1, MASP2, MAST1, MAST3, MASTL, MATCAP1, MATK, MATN1, MAVS, MAZ, MBD1, MBD2, MBD3L1, MBD5, MBD6, MBLAC2, MBTD1, MBTPS1,
MBTPS2, MC1R, MC3R, MC5R, MCAT, MCC, MCF2L, MCFD2, MCL1, MCM10, MCM3AP, MCM4, MCM7, MCM8, MCM8-AS1, MCMBP, MCOLN1, MCPH1-DT, MCRIP1, MCRIP2, MCRS1, MCTS1, MCU, MCUR1, MDC1,
MDH1B, MDH2, MDK, MDM2, MDM4, MDN1, MEAF6, MECR, MED13, MED13L, MED14, MED15, MED15P9, MED16, MED17, MED18, MED22, MED23, MED24, MED28, MED28-DT, MED4, MED8, MED9, MEF2A,
MEGF8, MEGF9, MEIS1, MEIS2, MELTF, MEMO1, MEN1, MERTK, METAP1D, METAP2, Metazoa_SRP, METTL15, METTL18, METTL21A, METTL23, METTL25, METTL26, METTL2A, METTL2B, METTL4, METTL5, METTL6, METTL8, METTL9, MEX3D,
MFAP3, MFF, MFF-DT, MFHAS1, MFN1, MFSD11, MFSD12, MFSD6, MFSD8, MGA, MGAT1, MGAT5, MGAT5B, MGME1, MGRN1, MGST2, MHENCR, MIB2, MICA, MICAL2, MICOS13, MICU3, MID1IP1, MIDEAS, MIDN,
MIEF2, MIEN1, MIER1, MIF, MIGA1, MIMS1, MIMT1, MINCR, MINDY2, MINDY2-DT, MINK1, MIOS, MIPEP, MIPEPP3, MIPOL1, MIR100HG, MIR1224, MIR1302-3, MIR132, MIR153-1, MIR1538, MIR191, MIR193BHG, MIR194-2HG, MIR22HG,
MIR300, MIR3180-4, MIR3181, MIR3188, MIR3190, MIR3195, MIR320A, MIR34AHG, MIR3912, MIR3913-1, MIR3928, MIR4437, MIR4453HG, MIR4470, MIR4479, MIR449C, MIR4515, MIR4519, MIR4522, MIR4638, MIR4664, MIR4665, MIR4672, MIR4734, MIR4999,
MIR5091, MIR5093, MIR5188, MIR548AW, MIR548H2, MIR549A, MIR5588, MIR5696, MIR5707, MIR5708, MIR5787, MIR638, MIR6781, MIR6821, MIR6853, MIR7-3, MIR7-3HG, MIR7153, MIR7157, MIR759, MIR762HG, MIR7977, MIR9-3HG, MIS12, MIS18A,
MIS18A-AS1, MIS18BP1, MISFA, MISP3, MITD1, MIX23, MIXL1, MKKS, MKLN1, MKNK1, MKRN1, MKRN2, MLEC, MLLT1, MLLT10, MLLT3, MLLT6, MLST8, MLX, MLXIP, MLXIPL, MMP15, MMP23B, MMUT, MNAT1,
MND1, MNT, MOAP1, MOB3C, MOB4, MOCS1, MOCS2, MOCS2-DT, MOGAT3, MOGS, MON1A, MORC2, MORC4, MORF4L1, MORF4L2, MORN1, MOSPD2, MPC1, MPG, MPI, MPLKIP, MPND, MPRIP, MRFAP1, MRFAP1L2,
MRGPRG-AS1, MRM1, MRM3, MRPL1, MRPL10, MRPL12, MRPL14, MRPL15, MRPL16, MRPL17, MRPL20, MRPL21, MRPL24, MRPL28, MRPL3, MRPL30, MRPL33, MRPL38, MRPL39, MRPL4, MRPL40, MRPL42, MRPL44, MRPL45, MRPL46,
MRPL47, MRPL48, MRPL50, MRPL52, MRPL54, MRPL55, MRPL58, MRPL9, MRPS10, MRPS14, MRPS15, MRPS16, MRPS17, MRPS18C, MRPS2, MRPS23, MRPS28, MRPS31, MRPS31P5, MRPS33, MRPS34, MRPS6, MRPS7, MRTFB, MRTO4,
MSANTD2-AS1, MSH3, MSH6, MSI2, MSL1, MSRB1, MSRB2, MST1L, MSTO1, MSX1, MT2A, MTA1, MTA2, MTA3, MTAP, MTCH1, MTCH2, MTCL2, MTCO3P12, MTCO3P47, MTERF1, MTERF3, MTERF4, MTF2, MTFP1,
MTFR1L, MTG1, MTG2, MTHFD1, MTHFD1L, MTHFD2L, MTHFR, MTHFSD, MTIF2, MTIF3, MTLN, MTM1, MTMR10, MTMR9, MTNAP1, MTO1, MTOR, MTR, MTRF1L, MTTP, MTUS1, MTUS1-DT, MTX2, MTX3, MUS81,
MUTYH, MVB12A, MXI1, MYBBP1A, MYCBP2, MYD88, MYDGF, MYG1, MYL6B, MYLIP, MYLK, MYNN, MYO15A, MYO15B, MYO1B, MYO1B-AS1, MYO1C, MYO7A, MYRIP, MYSM1, MZT1, MZT2A, MZT2B, N4BP1, N4BP2,
N4BP2L2, NAA15, NAA20, NAA35, NAB1, NABP1, NABP2, NACA, NACC1, NACC2, NAE1, NAGLU, NAGPA, NALF2, NAMPT, NAMPT-AS1, NANS, NAP1L4, NAPA, NAPG, NARF, NARF-AS2, NAT10, NAT8, NAT9,
NBAS, NBEAL2, NBPF11, NBPF25P, NBPF9, NBR1, NCAPG, NCAPG2, NCAPH2, NCBP1, NCBP2, NCBP2AS2, NCBP3, NCK1, NCK1-DT, NCOA2, NCOA3, NCOA4, NCOA5, NCOA7, NCOR1, NCSTN, NDC1, NDC80, NDE1,
NDFIP2, NDFIP2-AS1, NDOR1, NDRG4, NDST2, NDUFA10, NDUFA11, NDUFA12, NDUFA13, NDUFA3, NDUFA9, NDUFAB1, NDUFAF1, NDUFAF3, NDUFAF4, NDUFAF5, NDUFAF6, NDUFB10, NDUFB3, NDUFB5, NDUFB7, NDUFB9, NDUFC1, NDUFC2, NDUFC2-KCTD14,
NDUFS1, NDUFS3, NDUFS7, NDUFV1, NDUFV1-DT, NDUFV2-AS1, NEAT1, NECAB3, NECAP2, NECTIN3, NEDD1, NEDD4, NEDD4L, NEIL2, NEIL3, NEK1, NEK2, NEK4, NEK5, NEK9, NELFA, NELFB, NELFCD, NELFE, NEMF,
NEMP2, NEMP2-DT, NEO1, NES, NET1, NEURL2, NEURL4, NEUROD4, NFAT5, NFE2, NFE2L1, NFE2L1-DT, NFE2L2, NFIA, NFIL3, NFIX, NFKBIA, NFKBIE, NFKBIL1, NFKBIZ, NFS1, NFXL1, NFYA, NFYB, NFYC,
NGRN, NHERF2, NHLRC1, NHSL1, NHSL3, NIBAN3, NID1, NIF3L1, NIFK-AS1, NINL, NIP7, NIPA1, NIPAL3, NIPBL, NIPSNAP2, NIT2, NKAIN1, NKAIN4, NKAP, NKAPP1, NKIRAS2, NKRF, NKTR, NKX6-3, NLE1,
NLGN2, NLRC4, NLRP1, NME1, NME1-NME2, NME4, NME6, NME7, NMNAT1, NMRAL1, NMT1, NOC2L, NOC3L, NOC4L, NOD1, NOL10, NOL11, NOL12, NOL4L, NOL6, NOL7, NOL9, NOLC1, NOM1, NOMO2,
NOMO3, NOP10, NOP14, NOP16, NOP53, NOP56, NOP58, NORAD, NOS3, NOSIP, NOTUM, NOXA1, NOXO1, NPAS2, NPC2, NPDC1, NPHP1, NPHP3, NPHP3-ACAD11, NPHP3-AS1, NPIPB2, NPLOC4, NPM1, NPPB, NPR1,
NPRL3, NPTX1, NPW, NQO2, NQO2-AS1, NR1H2, NR1H3, NR2C2, NR2F2, NR2F6, NR4A1, NRAS, NRAV, NRBP1, NRF1, NRIP1, NRL, NRN1L, NRP1, NRSN2, NSA2, NSD2, NSD3, NSFL1C, NSG2,
NSL1, NSMCE3, NSMCE4A, NSMF, NSUN2, NSUN4, NSUN5, NTAN1, NTMT1, NUB1, NUBP1, NUBP2, NUBPL, NUCB2, NUCLEOLIN, NUDT12, NUDT18, NUDT22, NUDT8, NUDT9, NUF2, NUFIP1, NUFIP2, NUMA1, NUP107,
NUP153, NUP205, NUP214, NUP43, NUP50, NUP50-DT, NUP54, NUP58, NUP93, NUP93-DT, NUP98, NUS1, NUTM1, NUTM2A-AS1, NUTM2B-AS1, NVL, NXF1, NXN, NXPH1, NXT1, NYAP1, OARD1, OAT, OAZ1, OAZ2,
OAZ3, OBSCN-AS1, OCRL, ODAD3, ODC1, ODR4, OGDHL, OGFOD2, OGFOD3, OGT, OLFM1, OMA1, ONECUT1, ONECUT2, OPA1, OPLAH, OPRM1, OR7E14P, ORAI1, ORC2, ORC4, ORM1, ORMDL3, OSBP2, OSBPL3,
OSBPL6, OSBPL7, OSBPL8, OSBPL9, OSCAR, OSER1, OSER1-DT, OSGIN1, OSMR, OTOP2, OTUB2, OTUD1, OTUD4, OTUD7B, OVCA2, OVGP1, OXA1L, OXA1L-DT, OXTR, P2RX4, P2RX6, P2RY2, P4HA1, P4HB, PA2G4,
PABPN1, PACRG, PACSIN2, PAFAH1B1, PAFAH2, PAGR1, PAK2, PALB2, PALM, PAM16, PAN3, PANK3, PAQR4, PAQR9, PAQR9-AS1, PARD6B, PARG, PARGP1, PARL, PARN, PARP1, PARP10, PARP16, PARP2, PARP3,
PATZ1, PAWR, PAXBP1, PAXIP1, PBK, PBRM1, PBX2, PBX3, PC, PCBD2, PCBP1, PCBP1-AS1, PCBP2, PCCA, PCDH9, PCDHB13, PCED1A, PCF11, PCGF1, PCGF3, PCID2, PCLAF, PCLO, PCM1, PCMTD2,
PCNA, PCNX1, PCNX3, PCNX4, PCNX4-DT, PCSK1, PCSK7, PCTP, PCYOX1L, PCYT1A, PDAP1, PDCD10, PDCD6, PDCD7, PDE4C, PDE6D, PDE7A, PDE8A, PDGFB, PDGFC, PDGFRB, PDHB, PDHX, PDIA4, PDIA6,
PDK4, PDLIM1, PDLIM3, PDPR, PDPR2P, PDRG1, PDS5A, PDS5B, PDSS2, PDXDC1, PDXK, PDZD2, PDZD9, PEBP1, PEG10, PEG3, PELI1, PELP1, PELP1-DT, PEMT, PER1, PER2, PERP, PET117, PEX11B,
PEX12, PEX16, PEX3, PEX5L, PFDN5, PFKFB4, PFKM, PFN1, PFN2, PGAM1, PGAM5, PGAP2, PGAP3, PGAP6, PGBD4, PGBD5, PGGT1B, PGK1, PGLS, PGLS-DT, PGM3, PGP, PGRMC2, PGS1, PHAF1
